Organism: Homo sapiens
Source: CellMarker 2.0
Tissue: Undefined
Condition: normal

Marker genes (2):
- CD34 (CD34 molecule): experiment (PMID 34646012)
- LY6S (lymphocyte antigen 6 family member S): experiment (PMID 34646012)

Cell type: Preadipocyte, Undefined
Cell Ontology: CL:0002334
Papers: Structural basis of cytokine-mediated activation of ALK family receptors. Nature 2021 (PMID 34646012)
